Compound: Kinome_2747
Species: Homo sapiens
Database: DSigDB
Evidence: kinase inhibitor profiling, Roche panel

Targets (1):
- PRKD2 (protein kinase D2): Ki 12.5893 nM
